T cell, Pancreas, Pancreatic Ductal Adenocarcinoma
Mus musculus, CellMarker 2.0

Cell Ontology: CL:0000084
Papers: High-dimensional single-cell analysis delineates radiofrequency ablation induced immune microenvironmental remodeling in pancreatic cancer. Cell death & disease 2020 (PMID 32719347)
Tissue: Pancreas
Condition: Pancreatic Ductal Adenocarcinoma

Marker genes (4):
- Cd81 (CD81 antigen): experiment (PMID 32719347)
- Rora (RAR-related orphan receptor alpha): experiment (PMID 32719347)
- Stat3 (signal transducer and activator of transcription 3): experiment (PMID 32719347)
- Tgfb1 (transforming growth factor, beta 1): experiment (PMID 32719347)
